Disease: retinitis pigmentosa 37
Species: Xenopus tropicalis
Database: Alliance of Genome Resources disease annotations
Description: A retinitis pigmentosa that has material basis in mutation in the NR2E3 gene on chromosome 15q23.
Identifier: DOID:0110399
Synonyms: RP37
Parent terms: is a autosomal dominant disease; is a autosomal recessive disease; is a retinitis pigmentosa
Evidence codes: IEA electronic annotation

Associated genes (1):
- nr2e3 (nuclear receptor subfamily 2 group E member 3): implicated via orthology, IEA based on NR2E3 (Hsa)
